# ANACARDIC ACID

Organism: Homo sapiens
Source: Probes & Drugs

Targets (10):
- EP300 (EP300 lysine acetyltransferase): biochemical pActivity 5.01; cellular pActivity 5.07
- KAT2A (lysine acetyltransferase 2A): biochemical pActivity 4.38
- KAT2B (lysine acetyltransferase 2B): biochemical pActivity 4.47; cellular pActivity 5.3
- KAT5 (lysine acetyltransferase 5): biochemical pActivity 4.19
- KAT8 (lysine acetyltransferase 8): biochemical pActivity 4.44; cellular pActivity 4.19
- OLR1 (oxidized low density lipoprotein receptor 1): biochemical pActivity 4.37
- PPARA (peroxisome proliferator activated receptor alpha): cellular pActivity 5.46
- PPARG (peroxisome proliferator activated receptor gamma): cellular pActivity 4.77
- REP: biochemical pActivity 5.18
- SAE1 (SUMO1 activating enzyme subunit 1): biochemical pActivity 5.66
